Organism: Homo sapiens
Source: Enrichr library Rare Diseases AutoRIF Gene Lists
Set type: genes associated with a disease
Resource: https://amp.pharm.mssm.edu/geneshot/

Genes (10):
BCR, CD34, CD4, CHIA, F3, GART, KARS1, MOS, OSCAR, STRAP

Set: Sternal cleft
